Organism: Rattus norvegicus
Source: Gene Ontology annotations
Aspect: biological process
Evidence codes: IBA biological aspect of ancestor; IDA direct assay; IEA electronic annotation; IMP mutant phenotype; ISO sequence orthology; ISS sequence or structural similarity

Genes annotated directly (12):
- Calhm3 (calcium homeostasis modulator 3): involved in, IEA; ISO
- Slc17a9 (solute carrier family 17 member 9): acts upstream of or within, ISO | involved in, IBA
- Slc25a42 (solute carrier family 25, member 42): involved in, ISS; ISO
- Calhm1 (calcium homeostasis modulator 1): involved in, IEA; ISO
- Slc25a17 (solute carrier family 25 member 17): involved in, IEA; ISO
- Panx1 (Pannexin 1): involved in, ISS; IEA; ISO
- Slc25a41 (solute carrier family 25, member 41): involved in, ISS; ISO
- Gja1 (gap junction protein, alpha 1): involved in, IMP PMID:16731531
- Slc25a25 (solute carrier family 25 member 25): involved in, IEA
- Slc35b1 (solute carrier family 35, member B1): involved in, IEA
- Trpv4 (transient receptor potential cation channel, subfamily V, member 4): involved in, ISO
- Abcc6 (ATP binding cassette subfamily C member 6): involved in, IDA PMID:33058196; ISO

Further genes annotated to more specific terms (12):
- Adcy10 (adenylate cyclase 10)
- Ankh
- Calhm2 (calcium homeostasis modulator family member 2)
- Calhm6 (calcium homeostasis modulator family member 6)
- Cd47 (Cd47 molecule)
- P2rx7 (purinergic receptor P2X 7)
- Slc25a23 (solute carrier family 25 member 23)
- Slc25a24 (solute carrier family 25 member 24)
- Slc25a31 (solute carrier family 25 member 31)
- Slc25a4 (solute carrier family 25 member 4)
- Slc25a5 (solute carrier family 25 member 5)
- Slc25a5l1 (solute carrier family 25 member 5 like 1)

GO term: ATP transport
The directed movement of ATP, adenosine triphosphate, into, out of or within a cell, or between cells, by means of some agent such as a transporter or pore.
Identifier: GO:0015867
Parent terms: is a purine ribonucleotide transport; is a adenine nucleotide transport
Child terms with annotated genes: ATP export (9); mitochondrial ATP transmembrane transport (8)
